# T cell, Blood, Esophageal Squamous Cell Carcinoma

Organism: Homo sapiens
Source: CellMarker 2.0
Tissue: Blood
Condition: Esophageal Squamous Cell Carcinoma

Marker genes (5):
- CD3D (CD3 delta subunit of T-cell receptor complex): experiment (PMID 34921160)
- TRBC1 (T cell receptor beta constant 1): experiment (PMID 34921160)
- TRBC2 (T cell receptor beta constant 2): experiment (PMID 34921160)
- TRAC (T cell receptor alpha constant): experiment (PMID 34921160)
- CD3E (CD3 epsilon subunit of T-cell receptor complex): experiment (PMID 34921160)

Cell Ontology: CL:0000084
Papers: Integrated single-cell transcriptome analysis reveals heterogeneity of esophageal squamous cell carcinoma microenvironment. Nature communications 2021 (PMID 34921160)
